Set: Bile_duct
Species: Homo sapiens
Database: Enrichr library Jensen TISSUES
Set type: genes or proteins expressed in a tissue or cell type
Resource: http://tissues.jensenlab.org/

Genes (9):
AQP1, CHRM3, INHBC, KANTR, MUC2, MUC5AC, MUC6, SCTR, TCFL5
